Organism: Homo sapiens
Source: ChEA3 tissue library, pancreas
Content: genes co-expressed with the factor in samples of this tissue

Co-expressed genes (300):
SAG, CA5A, RPS6KA5, CFAP74, CCDC122, C4orf36, KIF6, RP11-307A17.2, FAM221A, KCNG4, AP4S1, HLA-DQA1, CYP4F8, CATSPERG, MYO15A, RNFT2, CCDC30, NANOG, PLEKHD1, CHST12, TRIM73, KLHL33, TSPAN10, ZNF556, PSPN,
HYKK, HAMP, PPP5D1P, CRX, IGHVII-30-43, CRYBB2P1, ZNF891, CACNB4, TCF23, ZNF26, KCTD19, ZNF665, CFAP69, ASB3, HELB, ADGRD2, CCL16, KIR3DX1, ZNF793, CYP1A2, CSPG4P12, ZNF506, CICP27, RP11-111M22.2, C12orf76,
LRRC57, SLC24A4, CTCFL, TMEM212, WDPCP, PIGL, ACBD7, ACSF3, CDKL5, TRMT9B, HINFP, MYLK3, ZNF445, DRAXIN, HTN1, ACOT11, INO80C, KCNV1, CFAP97D1, RYR3, PDE6A, ZNF70, ZNF765, MTRFR, RP5-1000K24.2,
SYNPO2L, SLC27A5, CCDC27, STAC2, ASTN2, CLN5, PCDHA4, MRPS17P1, ATP1A4, MTO1, PINLYP, STARD9, ZNF383, C5AR2, ODF2L, RDH16, GRM6, TMEM266, CHRNA7, OPHN1, MOBP, RP11-124L9.2, AGBL1, FRK, SLC2A5,
KPNA5, ADAM32, NPFFR1, SLC35E3, GLIPR1L2, PTCHD1, FTO, KRT42P, FAM227A, TCEANC2, PXMP4, RASEF, OLA1P3, NOPCHAP1, PEAK1, SMG1P7, GOLGA2P5, POTEC, GYG2P1, MGAT4C, MORN3, ATXN3, CORIN, MAS1, ZNF471,
PABIR3, C2CD3, BORCS8, GOSR1, ZNF19, KLRD1, NIBAN3, SFXN2, ZNF788P, TMEM192, HTRA4, KYNU, CYSLTR1, TOGARAM2, SLC1A6, FSIP2, HLA-V, ZNF519, CFAP92, KCNB1, SULT1B1, GSTO2, AC004813.1, L2HGDH, GK5,
STRC, TMEM182, AC073065.3, ZNF527, GTF2IP7, ZNF562, RPAP2, SLC13A4, C4BPB, SPEF2, PRSS27, ACSM2A, EFCAB12, LINC02898, RP11-74M13.4, PARP15, TRPV3, TMC2, WTIP, TSEN2, ZKSCAN3, ANKLE1, GTF2IRD2, DDHD1, CCDC180,
FAM228B, C2orf92, ARL17A, DNAAF4, ZNF611, NTRK3, RAD51D, CYB5R5, PRSS40A, MRPS5, ZBTB8A, ZNF101, ABCA9, ZNF470, ZNF37BP, TPH2, AC017081.1, AC017081.3, ACSM2B, SPN, TMEM45A, KCNE1, XKR5, LPO, MCF2L2,
ZNF426, ALOX12P2, KIAA2012, ZC3H11D, GRAMD4P3, RNASE10, LDHAL6CP, ZNF200, C2orf81, COLEC12, DRC8, NOS2P3, POU2AF1, HNRNPA1P54, IL12RB1, PDZD7, ZNF713, FCAR, PCDHGA6, SLC52A1, ZNF385C, KIAA1328, SFT2D2, GNRHR2, FGF13,
OR7D2, FBXW12, SPATA17, HERC2P8, FER1L5, TSSC2, SPMIP8, RBM28, SIGLEC8, USHBP1, EPPIN, SLC22A20P, EPB41L4A, AMDHD1, CCDC125, SHISA9, WFDC1, TIGD1, SPATA31A7, RILPL2, SLC5A5, SCLY, AC008132.13, ASPA, SMAD2,
RP11-10O17.1, TEX9, LILRB5, PRDM7, REXO1L1P, ZNF670-ZNF695, ABCA6, ZNF8, NEDD4, INTU, STK33, ARHGAP28, CTD-3088G3.8, SRARP, AP1M1, GOLGA6L22, COL28A1, LTO1, METTL21A, NADSYN1, XKR4, CDH8, AKR1B15, RP11-153M7.3, SLC14A2,
SLC22A25, RGR, APOL4, ARSG, ZC3H12D, HEMK1, C15orf40, MORC4, PUS7L, MS4A4E, RP11-551L14.4, GPALPP1, LGSN, RP11-455G16.1, FAM186A, CHRNB4, ARHGAP22, FAM241A, SLC25A45, TPCN2, KIN, CCDC169, PCBD2, B4GALNT2, NXNL2

Transcription factor: ZBTB8B (zinc finger and BTB domain containing 8B)
